# TG(18:1(11Z)/14:1(9Z)/20:4(8Z,11Z,14Z,17Z))

Organism: Homo sapiens
Source: Harmonizome dataset HMDB Metabolites of Enzymes
Set type: metabolite
Association: protein-metabolite associations by manual literature curation
Measurement: association by literature curation

Genes (34):
CEL, APOA4, APOB, CPT1B, MOGAT2, LIPE, LIPA, MGLL, PNPLA4, MTTP, APOA1, CD36, MOGAT1, DGAT2, DGAT1, LPL, APOA5, PNLIP, PLB1, LIPG, MOGAT3, CETP, LIPF, LIPC, CPT1A,
P4HB, APOC3, PNLIPRP1, APOE, SLC27A1, PNPLA3, CES1, CPT2, PNLIPRP2

Link: http://www.hmdb.ca/metabolites/HMDB49235
